Organism: Homo sapiens
Source: miEAA, miRTarBase mature

microRNAs (11):
- hsa-miR-2355-3p
- hsa-miR-3909
- hsa-miR-4446-5p
- hsa-miR-4640-3p
- hsa-miR-4755-5p
- hsa-miR-5006-3p
- hsa-miR-670-5p
- hsa-miR-6749-3p
- hsa-miR-676-3p
- hsa-miR-6852-3p
- hsa-miR-7151-5p

microRNA set: FGD1
